Gene list: Early myoclonic encephalopathy ORPHA:1935
Species: Homo sapiens
Database: Enrichr library Orphanet Augmented 2021
Set type: genes associated with a disease
Resource: http://www.orphadata.org/

Genes (102):
AJM1, ANKRD52, ARFGAP1, ARHGDIA, ATAD3A, ATP13A1, ATP13A2, ATXN2L, BOP1, CAPN15, CHERP, CHTF18, CLUH, CPSF1, DOHH, DVL1, E4F1, EDC4, ERF, FAAP100, FASN, FBXL19, FBXL6, FOXP4, FZR1,
GIT1, HGS, HRAS, HSF1, HSPBP1, IGSF8, INPP5E, INTS1, IRF2BP1, KIFC2, KLC2, KLF16, KLHL17, LMF2, LONP1, LRFN4, LRRC14, LRRC45, MEN1, MLLT1, MYBBP1A, NACC1, NCDN, NCLN, NDOR1,
NELFB, NOC2L, NOC4L, NSMF, PCNX3, POLRMT, PPP1R16A, PPRC1, PRKCSH, PRPF19, PSMD3, PTGES2, PTPN23, RAB40C, RANGAP1, RAVER1, REXO1, RHBDL1, RNF126, RPUSD1, SBF1, SCAF1, SCRIB, SETD1A, SF3A2,
SH3GL1, SIK1, SLC25A22, SLC33A2, SLC52A2, SMPD4, SNAPC4, SUPT5H, TAF1C, TBL3, TELO2, THOP1, TMEM184B, TMEM201, TMEM259, TPRN, TRAF4, TRAF7, TTLL12, U2AF2, UBALD1, VARS1, WDR24, WIZ, ZDHHC8,
ZNF598, ZNF628
